Disease: foveal hypoplasia 1
Species: Homo sapiens
Database: Rat Genome Database disease ontology annotations
Description: A retinal disease characterized by foveal hypoplasia with decreased visual acuity, nystagmus and lack of aniridia that has material basis in heterozygous mutation in the PAX6 gene on chromosome 11p13.
Identifier: DOID:0070530
Synonyms: FOVEAL HYPOPLASIA 1 WITH OR WITHOUT ANTERIOR SEGMENT ANOMALIES; foveal hypoplasia 1 with or without anterior segment anomalies and/or cataract; Foveal Hypoplasia and Presenile Cataract Syndrome; Foveal hypoplasia, congenital nystagmus, corneal pannus, and presenile cataracts; foveal hypoplasia, presenile cataract; foveal hypoplasia with or without anterior segment anomalies
Parent terms: is a autosomal dominant disease; is a syndrome; is a corneal dystrophy; is a retinal disease; is a cataract; is a Foveal Hypoplasia
Evidence codes: EXP inferred from experiment; IAGP association of genotype and phenotype

Genes annotated directly (1):
- PAX6 (paired box 6): EXP from CTD; IAGP from ClinVar; IAGP from OMIM; 6 more
